Set: PMC5310573 F5
Species: Homo sapiens
Database: Enrichr library PFOCR Pathways 2023
Study: PMC5310573
Set type: genes read from a pathway figure of a published paper
Resource: https://pfocr.wikipathways.org/

Genes (12):
HSD17B3 HSD3B6 HSD3B2 HSD17B4 HSD17B1 CYP19A1 STS HSD17B7 HSD3B1 HSD17B10 HSD3B3 HSD17B2
